hsa-miR-524-3p
Homo sapiens, DIANA-TarBase v9

Targets supported by HITS-CLIP (33):
AKAP13, ARFGEF2, BZW2, CD164, CHD8, COPE, CREBRF, DGCR8, ENAH, ETV3, FAM171A1, FAT3, FHL1, FSCN1, HSPA8, MTRR, NAA15, NACC1, PAN3, PAQR7, PDIA3, PHIP, PKN2, PTPN12, PXDN,
RPS6, SERPINE2, SLC15A4, SLC25A36, SOBP, SVIL, VIM, ZNF148
